# cd40 receptor complex

Organism: Homo sapiens
Source: Harmonizome dataset COMPARTMENTS Text-mining Protein Localization Evidence Scores
Set type: cellular component
Association: protein-cellular component associations from automated text-mining of biomedical literature
Measurement: association by text-mining

A protein complex that contains at least CD40 (a cell surface receptor of the tumour necrosis factor receptor (TNFR) superfamily), and other signaling molecules. (Gene Ontology, GO_0035631)

Genes (9):
- MAP3K8 (mitogen-activated protein kinase kinase kinase 8)
- TRAF3 (TNF receptor associated factor 3)
- TAB1 (TGF-beta activated kinase 1 (MAP3K7) binding protein 1)
- TRAF2 (TNF receptor associated factor 2)
- CD40 (CD40 molecule)
- TNFRSF1B (TNF receptor superfamily member 1B)
- TNFRSF1A (TNF receptor superfamily member 1A)
- CD40LG (CD40 ligand)
- TNF (tumor necrosis factor)
